Disease: aspartylglucosaminuria
Species: Xenopus laevis
Database: Alliance of Genome Resources disease annotations
Description: A lysosomal storage disease that is characterized by delayed speech at 2-3 years of age, has material basis in mutations in the AGA gene that result in the absence or shortage of the aspartylglucosaminidase enzyme in lysosomes, preventing the normal breakdown of glycoproteins.
Identifier: DOID:0050461
Synonyms: AGA deficiencies; AGA deficiency; AGU; aspartylglucosamidase (AGA) deficiency; aspartylglucosamidase deficiencies; aspartylglucosamidase deficiency
Parent terms: is a lysosomal storage disease
Evidence codes: IEA electronic annotation

Associated genes (2):
- aga.L (aspartylglucosaminidase L homeolog): implicated via orthology, IEA based on AGA (Hsa)
- aga.S (aspartylglucosaminidase S homeolog): implicated via orthology, IEA based on AGA (Hsa)
